Kidney_CT1_Cytotoxic T Cell
Homo sapiens, Harmonizome dataset HuBMAP ASCT+B Augmented with RNA-seq Coexpression

Set type: cell type
Association: gene-cell type associations from curated genetic association studies
Measurement: association by various assays and literature curation

Genes (19):
GZMH, CD2, CD3E, PRF1, TRBC1, CST7, GZMB, TBX21, CD247, KLRB1, GZMA, CD48, NKG7, CCL4, CD8A, JAML, GNLY, GZMK, CCL5
